# congenital disorder of glycosylation type IIg

Organism: Rattus norvegicus
Source: Alliance of Genome Resources disease annotations
Evidence codes: IEA electronic annotation

A congenital disorder of glycosylation type II that has material basis in a mutation of the COG1 gene on chromosome 17q25.1.

Associated genes (1):
- Cog1 (component of oligomeric golgi complex 1): implicated via orthology, IEA based on COG1 (Hsa)

Identifier: DOID:0070259
Synonyms: carbohydrate deficient glycoprotein syndrome type IIg; CDG2G; CDGII/COG1 cerebrocostomandibular-like syndrome; CDG IIG; CDGIIG; COG1 CONGENITAL DISORDER OF GLYCOSYLATION
Parent terms: is a congenital disorder of glycosylation type II; is a autosomal recessive disease
